Organism: Mus musculus
Source: Gene Ontology annotations
Aspect: biological process
Further genes annotated only to more specific terms: 1342
Evidence codes: IEA electronic annotation; IMP mutant phenotype

Genes annotated directly (4):
- Micall1 (microtubule associated monooxygenase, calponin and LIM domain containing -like 1): involved in, IEA
- Atxn10 (ataxin 10): involved in, IEA
- Atp1b2 (ATPase, Na+/K+ transporting, beta 2 polypeptide): acts upstream of or within, IMP (occurs in brainstem; occurs in glial blood brain barrier) PMID:7525597
- Lama5 (laminin, alpha 5): involved in, IEA

GO term: plasma membrane bounded cell projection organization
A process that is carried out at the cellular level which results in the assembly, arrangement of constituent parts, or disassembly of a plasma membrane bounded prolongation or process extending from a cell, e.g. a cilium or axon.
Identifier: GO:0120036
Parent terms: is a cell projection organization
Child terms with annotated genes: neuron projection development (830); pseudopodium organization (5); ruffle organization (28); microvillus organization (12); uropod organization (2); cilium organization (432); lamellipodium organization (49); neuron projection organization (63); plasma membrane bounded cell projection assembly (494)
